Organism: Mus musculus
Source: Gene Ontology annotations
Aspect: molecular function
Evidence codes: IBA biological aspect of ancestor; IEA electronic annotation; ISO sequence orthology; ISS sequence or structural similarity

Genes annotated directly (4):
- Cemip (cell migration inducing protein, hyaluronan binding): enables, ISS; IEA; ISO
- Kdelr1 (KDEL (Lys-Asp-Glu-Leu) endoplasmic reticulum protein retention receptor 1): enables, IEA; ISS; IBA; ISO
- Kdelr2 (KDEL (Lys-Asp-Glu-Leu) endoplasmic reticulum protein retention receptor 2): enables, IEA; ISS; IBA; ISO
- Kdelr3 (KDEL (Lys-Asp-Glu-Leu) endoplasmic reticulum protein retention receptor 3): enables, IEA; ISS; IBA; ISO

GO term: ER lumen protein retrieval receptor activity
Binding to an endoplasmic reticulum (ER) retention sequence, a short stretch of amino acids found in a protein that acts as a signal to retain the protein within the ER.
Identifier: GO:0046923
Synonyms: endoplasmic reticulum retention sequence binding
Parent terms: is a signal sequence receptor activity
